hypokalemia
Caenorhabditis elegans, Alliance of Genome Resources disease annotations

Abnormally low potassium concentration in the blood. It may result from potassium loss by renal secretion or by the gastrointestinal route, as by vomiting or diarrhea. It may be manifested clinically by neuromuscular disorders ranging from weakness to paralysis, by electrocardiographic abnormalities (depression of the T wave and elevation of the U wave), by renal disease, and by gastrointestinal disorders. (Dorland, 27th ed)

Identifier: DOID:4500
Synonyms: hypokalemias; hypopotassemia; hypopotassemias; potassium deficiency disorder
Parent terms: is a mineral metabolism disease; is a Water-Electrolyte Imbalance
Evidence codes: IEA electronic annotation

Associated genes (8):
- C07D8.6 (NADP-dependent oxidoreductase domain-containing protein): marker via orthology, IEA based on Akr1b1 (Rno)
- C56G3.2 (NADP-dependent oxidoreductase domain-containing protein): marker via orthology, IEA based on Akr1b1 (Rno)
- exc-15 (NADP-dependent oxidoreductase domain-containing protein): marker via orthology, IEA based on Akr1b1 (Rno)
- irk-3 (IRK_C domain-containing protein;Inward rectifier potassium channel C-terminal domain-containing protein): implicated via orthology, IEA based on Kcnj16 (Rno)
- rhr-1 (Ammonium transporter AmtB-like domain-containing protein): marker via orthology, IEA based on Rhcg (Rno)
- Y39G8B.1 (NADP-dependent oxidoreductase domain-containing protein): marker via orthology, IEA based on Akr1b1 (Rno)
- Y39G8B.2 (NADP-dependent oxidoreductase domain-containing protein): marker via orthology, IEA based on Akr1b1 (Rno)
- ZC443.1 (NADP-dependent oxidoreductase domain-containing protein): marker via orthology, IEA based on Akr1b1 (Rno)
